Disease: Pallister-Hall syndrome
Species: Rattus norvegicus
Database: Alliance of Genome Resources disease annotations
Description: A syndrome that is characterized by hypothalamic hamartoma, pituitary dysfunction, central polydactyly, and visceral malformations and has material basis in autosomal dominant heterozygous mutation in the GLI3 gene on chromosome 7p14.
Identifier: DOID:9248
Synonyms: CAVE complex; Cerebroacrovisceral Early Lethality Complex; Hypothalamic Hamartoblastoma, Hypopituitarism, Imperforate Anus, and Postaxial Polydactyly; Hypothalamic Hamartoblastoma Syndrome; hypothalamic hamartoblastoma syndromes; PHS
Parent terms: is a autosomal dominant disease; is a polydactyly; is a syndrome; is a hamartoma; is a hypothalamic neoplasm; is a Multiple Abnormalities
Child terms with annotated genes: Culler-Jones syndrome (1)
Evidence codes: IEA electronic annotation

Associated genes (1):
- Gli3 (GLI family zinc finger 3): implicated via orthology, IEA based on GLI3 (Hsa), Gli3 (Mmu)

Further genes annotated to more specific terms (1):
Gli2
